Organism: Homo sapiens
Source: ENCORI (starBase), predicted sites supported by Argonaute CLIP-seq

Targets (2508):
AASDHPPT ABCA1 ABCC5 ABCD3 ABCE1 ABCF2 ABHD12 ABHD17B ABHD2 ABL2 ABRAXAS2 AC004223.3 AC004687.2 AC005520.1 AC008695.1 AC009879.2 AC010422.8 AC011462.1 AC011511.4 AC012213.5 AC015813.2 AC018523.2 AC019117.1 AC021087.5 AC027796.3
AC046185.1 AC069288.1 AC073508.2 AC087289.3 AC091167.2 AC104452.1 AC114490.1 AC120057.2 AC132217.2 AC244197.3 ACADM ACADVL ACTA2 ACTN1 ACTN4 ACTR1A ACTR2 ACVR2B ADAM10 ADAM17 ADAM19 ADAMTS9 ADAR ADARB1 ADAT1
ADGRL2 ADI1 ADIPOR2 ADNP ADORA2B ADPRH ADSS2 AFAP1 AFF1 AFF4 AGAP3 AGFG1 AGFG2 AGL AGO1 AGO2 AGO3 AGPAT4 AGPAT5 AGPS AGRN AHCTF1 AHCYL2 AHNAK AHNAK2
AHR AHRR AIDA AIP AIRIM AK2 AK3 AK4 AKAP1 AKAP13 AKIRIN1 AKIRIN2 AKR7A2 AKT1S1 AKT2 AL031708.1 AL096711.2 AL135905.2 AL162417.1 AL358113.1 AL591806.2 ALAD ALCAM ALDH1A1 ALDH1L2
ALDH3A2 ALDH9A1 ALDOC ALG11 AMFR AMMECR1 AMOTL1 AMOTL2 ANG ANGPT2 ANGPTL2 ANKLE2 ANKRD10 ANKRD11 ANKRD12 ANKRD27 ANKRD39 ANKRD50 ANKRD52 ANKS6 ANO5 ANO6 ANP32E ANTXR1 ANTXR2
ANXA11 ANXA4 ANXA5 ANXA7 AP000295.1 AP001931.2 AP1M2 AP2M1 AP3B1 APAF1 APBB2 APC APEX2 APH1B APLN APOLD1 AR ARAF ARF3 ARFGEF3 ARFIP1 ARGLU1 ARHGAP1 ARHGAP19 ARHGAP28
ARHGAP29 ARHGAP32 ARHGDIA ARHGEF1 ARHGEF12 ARID2 ARID3B ARID4B ARID5B ARIH1 ARIH2 ARK2N ARL1 ARL10 ARL5B ARL6IP5 ARL6IP6 ARL8A ARL8B ARNT2 ARPC1B ARPC5 ARPP19 ARRB1 ARRDC3
ARRDC4 ASAP1 ASAP2 ASB1 ASB8 ASCC2 ASCC3 ASF1A ASF1B ASH1L ASH2L ASPH ASPNAT ASXL1 ATAD1 ATAD2 ATF6 ATF7 ATF7IP ATG2A ATL2 ATL3 ATMIN ATP11A ATP13A3
ATP1A1 ATP1B1 ATP2A2 ATP2B1 ATP2B2 ATP2B4 ATP5F1C ATP5MC3 ATP5PB ATP6V0A2 ATP6V0E1 ATP6V1C1 ATP6V1E1 ATP7A ATP9A ATPAF1 ATXN10 ATXN1L AURKA AXIN2 AZI2 B4GALT1 B4GALT5 BACE2 BACH2
BAG1 BAG5 BAIAP2L1 BAX BAZ2B BBX BCAT1 BCKDHA BCL11A BCL2 BCL2L1 BCL2L11 BCL2L13 BCL2L2-PABPN1 BCL7A BCL9L BEX3 BGN BHLHE40 BICD2 BID BIK BLCAP BLOC1S5-TXNDC5 BLOC1S6
BMP2K BPNT2 BPTF BRD4 BRK1 BRWD1 BRWD3 BSDC1 BTBD10 BTBD3 BTBD7 BTG2 BZW1 C11orf24 C11orf87 C1GALT1 C2CD2L C2orf68 C2orf69 C3orf38 C4orf46 C5orf15 C5orf24 C6orf120 C6orf89
CACFD1 CACNA2D1 CACUL1 CADM1 CALCOCO1 CALD1 CALM2 CALU CAMK2A CAMKK2 CAMTA1 CAMTA2 CANT1 CANX CAPN1 CAPN2 CAPN7 CAPNS1 CAPRIN2 CAPZA1 CARHSP1 CARNMT1 CASC3 CASD1 CASP2
CAST CASTOR1 CAV1 CAVIN1 CAVIN2 CAVIN3 CBFB CBL CBLB CBX2 CBX6 CBX7 CC2D2A CCAR1 CCDC117 CCDC121 CCDC137 CCDC174 CCDC25 CCDC28A CCDC47 CCDC50 CCDC6 CCDC68 CCDC86
CCDC88A CCDC97 CCL2 CCL22 CCM2 CCN2 CCND1 CCND2 CCNE1 CCNG2 CCNL2 CCNT2 CCNYL1 CD109 CD151 CD164 CD274 CD276 CD44 CD46 CD47 CD59 CD81 CD99L2 CDC25A
CDC25B CDC42BPA CDC42SE1 CDC42SE2 CDC50A CDC50B CDC73 CDCA4 CDCA5 CDCP1 CDH2 CDK13 CDK17 CDK18 CDK2 CDK2AP2 CDK4 CDK6 CDKN1A CDKN2A CDON CDS1 CDS2 CDV3 CDYL2
CEBPA CELF1 CEMIP2 CENPL CENPQ CEP170B CEP350 CEP68 CEP85L CERK CERS2 CERT1 CETN2 CFL2 CGGBP1 CH25H CHD1 CHD9 CHERP CHIC1 CHIC2 CHLSN CHMP1A CHMP1B CHP1
CHST1 CHSY1 CHTF8 CIAO1 CIAPIN1 CIRBP CKAP5 CLCN6 CLDN1 CLDN12 CLDN4 CLDN5 CLDND1 CLIC4 CLIP1 CLIP3 CLIP4 CLSTN1 CMC2 CMPK1 CMTM3 CMTM4 CMTM7 CNEP1R1 CNIH4
CNN2 CNN3 CNOT11 CNOT2 CNOT7 CNOT9 CNPY2 COA4 COBLL1 COCH COG5 COL12A1 COL4A1 COL5A1 COL8A1 COLGALT1 COMMD5 COPZ1 COQ9 COTL1 CPD CPEB2 CPEB4 CPNE8 CPOX
CPT1A CPTP CRAMP1 CRAT CRCP CREB1 CREB3L2 CREB5 CREBBP CREBRF CREBZF CRIPT CRK CRTAP CRTC3 CRYBG1 CSDE1 CSF2RB CSNK1G1 CSRNP3 CST3 CTBP2 CTC1 CTDSP1 CTDSP2
CTDSPL CTDSPL2 CTNNB1 CTNND1 CTNND2 CTSA CTSH CTXN1 CUX1 CWC22 CXADR CXXC1 CYB5D1 CYB5R3 CYBRD1 CYP1B1 CYP27C1 CYP2U1 CYTH3 CYTL1 DAAM1 DAAM2 DAB2 DAD1 DAG1
DAP DAPK1 DAZAP2 DBI DBNL DCAF10 DCAF16 DCAF7 DCAKD DCBLD2 DCTN3 DCTN4 DCUN1D3 DCUN1D4 DDAH1 DDB1 DDI2 DDIAS DDX3X DDX3Y DDX47 DDX52 DDX6 DEDD DEF8
DEGS1 DENND11 DENND4B DENND4C DENND5B DENND6A DEPDC1 DEPDC1B DERPC DFFA DGKZ DHCR24 DHCR7 DHDDS DHFR DHX40 DHX9 DIAPH1 DICER1 DIDO1 DLAT DLC1 DLG5 DLX2 DLX5
DMD DMXL1 DMXL2 DNAJB12 DNAJB14 DNAJB6 DNAJB9 DNAJC1 DNAJC10 DNAJC13 DNAJC14 DNAJC25-GNG10 DNAJC8 DNASE1L1 DOCK5 DPF2 DPY19L3 DPY19L4 DPYSL5 DRAM1 DRP2 DSG2 DSN1 DST DTX4
DUS1L DUS4L-BCAP29 DUSP1 DUSP3 DUSP6 DYNC1LI1 DYNC1LI2 DYNLT1 DYNLT3 DYRK1A E2F2 E2F3 E2F7 ECE1 ECH1 ECHDC1 ECHS1 ECI2 ECPAS EDEM1 EDEM3 EEA1 EEF1AKMT2 EEIG1 EEIG2
EFCAB14 EFHD2 EFNA5 EFNB1 EGR1 EGR2 EHD1 EHD2 EHD3 EHD4 EI24 EIF1AD EIF1AX EIF1AY EIF2AK1 EIF2B4 EIF2S3 EIF3A EIF3B EIF4A2 EIF4EBP2 ELAVL1 ELAVL2 ELK3 ELK4
ELL2 ELMO1 ELMOD1 ELOVL2 ELOVL5 EMB EMC10 EML4 EMSY EN2 ENAH ENDOD1 ENPP2 ENPP4 ENSA ENTR1 EP300 EPB41L2 EPC1 EPG5 EPHA2 EPHA4 EPHA7 EPHB4 EPHX4
EPS15 EPS8 ERAP1 ERBB3 ERBIN ERC1 ERF ERG28 ERI1 ERMP1 ERP29 ESR1 ESRP1 ETNK1 ETS1 ETS2 ETV1 ETV3 EVI5 EXOC8 EXOSC2 EXT2 EXTL2 EXTL3 EYA1
EYA3 EZH2 F11R FADS1 FAM107B FAM120A FAM169A FAM171A1 FAM174B FAM177A1 FAM193A FAM199X FAM20B FAM217B FAM219A FAM219B FAM234A FAM53B FAM76B FAM81A FAM91A1 FAR1 FAT3 FBLIM1 FBRSL1
FBXL18 FBXO11 FBXO30 FBXO31 FCHO2 FCHSD2 FDFT1 FEM1A FERMT2 FGF2 FGFR1 FGFR3 FGFRL1 FHIP1A FHL2 FHOD1 FIGNL1 FKBP10 FKBP15 FKBP1A FLNB FLOT2 FLRT3 FLVCR1 FMN2
FMR1 FN1 FNBP1 FNBP1L FNDC3A FNDC3B FNIP1 FOSL2 FOXC1 FOXF2 FOXG1 FOXJ2 FOXK1 FOXN3 FOXO3 FOXP1 FOXRED2 FRMD6 FRMD8 FRS2 FSTL1 FTO FURIN FXR1 FXR2
FYTTD1 FZD3 FZD4 FZD5 FZD8 G3BP1 G3BP2 G6PC3 GAB1 GABARAP GABPB1 GABPB2 GABRA2 GABRG2 GADD45A GALNT1 GALNT10 GALNT2 GALNT7 GAN GANAB GAPVD1 GAS1 GATA3 GATA6
GATAD2A GATAD2B GDI1 GGA1 GGA2 GHITM GID8 GIGYF1 GINM1 GIT2 GJA1 GJC1 GLCE GLDN GLI3 GLIS3 GLMP GLO1 GLOD4 GLT8D1 GLTP GLUD1 GMCL1 GMFB GNA12
GNA13 GNAI2 GNAI3 GNAL GNB3 GNB4 GNG10 GNG12 GOLGA1 GOLGA7 GOLIM4 GOLM2 GPAT4 GPATCH11 GPATCH2 GPATCH2L GPC1 GPC4 GPCPD1 GPD2 GPM6B GPR107 GPR37 GPX8 GRAMD2B
GRB10 GRB2 GRHL3 GRIA2 GRIA3 GRIA4 GRIN2A GRIN3A GRK3 GRPEL2 GRSF1 GSE1 GSK3B GSN GSS GSTK1 GTF2A1 GTF2E1 GTF3C4 GTF3C6 GTPBP8 GUCD1 GXYLT1 GYS1 H1-10
H2AZ1 H6PD HABP4 HACD2 HACD3 HAPSTR1 HAS2 HBP1 HBS1L HDIP1 HEATR1 HEATR5A HECTD1 HECTD2 HEG1 HELZ HEXA HGSNAT HIF1AN HIPK1 HIPK2 HIPK3 HIVEP1 HLA-DQA1 HLF
HMCES HMGA2 HMGN4 HMGXB4 HNF4A HNRNPA2B1 HNRNPA3 HNRNPC HNRNPH2 HNRNPH3 HNRNPLL HOXA5 HOXB3 HOXC11 HP1BP3 HPCAL1 HS2ST1 HSD17B12 HSDL1 HSPB6 HSPB8 HSPG2 HTATIP2 HTRA2 HYCC2
ICE1 ICMT ID2 IDH1 IDS IFNAR2 IFNGR1 IFNLR1 IFRD2 IGF1R IGF2 IGF2BP1 IGF2R IGFBP3 IGSF11 IKBIP IKZF2 IL11 IL1R1 IL1RAP IL6R ILF3 IMP3 ING1 INHBB
INO80D INSIG1 INSIG2 INTS14 INTS4 INTS6 IP6K2 IPCEF1 IPO4 IPO8 IPO9 IQCE IQGAP1 IRF1 IRF2BP2 IRF2BPL IRF8 IRGQ IRS2 IRX3 ISCA2 ITCH ITFG1 ITGA3 ITGB1
ITGB3 ITGB5 ITPKB ITPR1 ITPRID2 ITPRIP ITPRIPL2 ITSN1 ITSN2 IVNS1ABP JADE2 JAG1 JARID2 JMJD1C JMJD4 JPH3 JPT2 JUN KANK1 KANK4 KAT14 KATNAL1 KATNBL1 KBTBD11 KBTBD6
KCNMB4 KCNT2 KCTD10 KCTD12 KCTD2 KDELR1 KDELR2 KDM2A KDM4A KDM5A KIAA0408 KIAA1217 KIAA1549 KIDINS220 KIF11 KIF13B KIF18B KIF1B KIF2A KIF3A KIF3B KIFBP KLF16 KLF2 KLF4
KLF6 KLF9 KLHDC10 KLHDC8B KLHL12 KLHL15 KLHL21 KLHL24 KLHL28 KLHL38 KLHL42 KLHL5 KMT2A KPNA1 KPNA3 KPNA4 KPNA6 KPNB1 KRT80 KSR2 KXD1 L1CAM L2HGDH LAD1 LAMC1
LAMP2 LANCL1 LAPTM4B LARP1 LARP4B LASP1 LBH LBR LCLAT1 LCORL LCP1 LDLRAP1 LEMD3 LEPR LEPROT LGALS3BP LGALS8 LGALSL LHFPL2 LHX2 LIFR LIMCH1 LIMD2 LIMS1 LIMS2
LIN7C LIPA LIPG LITAF LMAN1 LMAN2L LMBR1 LMF2 LMNA LMNB2 LMO3 LMO4 LMTK2 LONRF1 LONRF2 LPCAT3 LPIN1 LPP LRCH1 LRCH2 LRCH4 LRP1 LRP6 LRRC1 LRRC20
LRRC41 LRRC58 LRRC61 LRRC8A LRRFIP1 LSAMP LSM12 LSM4 LSM8 LSS LTA4H LTBP3 LTO1 LUC7L2 LUZP1 LYPD3 LYRM2 LYSMD3 M6PR MACF1 MACO1 MADD MAFF MAFG MAFK
MAGT1 MAL2 MAML1 MAP1B MAP1LC3B MAP2K4 MAP3K1 MAP3K2 MAP3K21 MAP3K9 MAP4 MAP4K4 MAP7 MAP7D1 MAPK1 MAPK10 MAPK14 MAPK1IP1L MAPK4 MAPK9 MAPKAPK2 MAPKAPK3 MAPRE1 MARCHF8 MARCKS
MARCKSL1 MARK1 MARS1 MARVELD1 MARVELD2 MASP1 MAST4 MAT2A MAU2 MAVS MBD6 MBNL1 MBP MCC MCFD2 MCM10 MCM2 MCM7 MCU MDFIC MDH2 MDK MDN1 MEA1 MEAF6
MEAK7 MECOM MECP2 MED12L MED13 MED13L MED14 MED19 MEF2C MESP1 METTL16 MEX3C MFAP3 MFNG MGAT4A MGAT5 MGME1 MIB1 MICAL3 MICOS10 MIEF1 MIER2 MIGA1 MIS12 MKI67
MKNK2 MKX MLEC MLF2 MLLT10 MLLT3 MLXIP MMD MMP2 MMRN2 MMS19 MMS22L MON2 MPHOSPH9 MPRIP MPZL1 MPZL3 MRFAP1L1 MRI1 MRM2 MRPL38 MRPS2 MRPS23 MRPS25 MRPS5
MRTFB MSN MTA2 MTAP MTCL2 MTDH MTF1 MTHFD2 MTHFR MTMR12 MTNAP1 MTPN MTRR MTURN MTUS1 MTX3 MUL1 MVB12A MXD1 MXD4 MXRA7 MYADM MYBL1 MYCBP MYCBP2
MYDGF MYH10 MYH9 MYL6 MYLIP MYO10 MYO18A MYO1C MYO1D MYO5A MYORG MYRF MYZAP N4BP2L1 N4BP2L2 NAA15 NAA50 NABP1 NACC1 NACC2 NAE1 NAP1L1 NARF NARS1 NAV1
NAV2 NAV3 NBN NCALD NCBP2 NCEH1 NCK2 NCKAP1 NCOA2 NCOA7 NDC1 NDFIP1 NDFIP2 NDRG1 NDST1 NECAP1 NECTIN2 NEDD4 NEGR1 NEK2 NEK6 NEK9 NEMP1 NET1 NETO2
NEXMIF NF1 NF2 NFAT5 NFE2L1 NFIA NFIB NFIC NFIX NFKBIZ NFYA NGRN NHLRC2 NHSL3 NIBAN1 NIBAN2 NICN1 NID1 NIN NIP7 NIPA1 NIPAL3 NIPBL NIPSNAP2 NKAIN2
NKAPD1 NKX3-1 NLRX1 NME4 NOC3L NOL4L NOLC1 NOP10 NOTCH1 NOTCH2 NOTCH3 NPEPPS NPHP3 NPHP3-ACAD11 NPTN NR1D2 NR2C2 NR3C1 NR3C2 NR4A1 NRAS NRCAM NREP NRIP1 NRN1
NRP1 NRP2 NRXN1 NSD2 NSD3 NSUN2 NT5E NTRK2 NUAK2 NUCB1 NUDCD2 NUDT19 NUDT21 NUDT3 NUFIP2 NUMA1 NUP153 NUP188 NUP210 NUP43 NUP50 NUP58 NUP62 NUP98 NUS1
NXF1 NXT2 OAF OAS2 OGFOD2 OGFRL1 ONECUT2 OPA1 ORAI2 ORMDL3 OS9 OSBP OSBPL10 OSBPL3 OSBPL8 OSTM1 OTUD1 OTUD3 OTUD4 OTULIN OXSR1 P2RX5-TAX1BP3 P2RY1 P3H2 P4HA1
P4HA2 PABIR2 PABPC4L PABPN1 PACS1 PAFAH1B1 PALD1 PALLD PALM2AKAP2 PALS1 PALS2 PAM PAN3 PANK1 PANK3 PANX1 PAPOLA PAPPA PAPSS2 PAQR4 PARP14 PARP9 PARVA PARVB PATL1
PAWR PBX1 PBX3 PCDH1 PCDH18 PCDH8 PCDH9 PCDHA1 PCDHA10 PCDHA11 PCDHA12 PCDHA13 PCDHA2 PCDHA3 PCDHA4 PCDHA5 PCDHA6 PCDHA7 PCDHA8 PCDHA9 PCDHAC1 PCDHAC2 PCDHGA1 PCDHGA10 PCDHGA11
PCDHGA12 PCDHGA2 PCDHGA3 PCDHGA4 PCDHGA5 PCDHGA6 PCDHGA7 PCDHGA8 PCDHGA9 PCDHGB1 PCDHGB2 PCDHGB3 PCDHGB4 PCDHGB5 PCDHGB6 PCDHGB7 PCDHGC3 PCDHGC4 PCDHGC5 PCGF5 PCMTD2 PCNX1 PCSK6 PCTP PDCD10
PDCD5 PDCD6 PDCD6-AHRR PDE10A PDE12 PDE2A PDE3B PDE4B PDE4D PDE7A PDGFRA PDHB PDHX PDLIM5 PDLIM7 PDPK1 PDPR PDRG1 PDXDC1 PDXK PEA15 PECAM1 PEDS1-UBE2V1 PEG3 PELI1
PER2 PEX5L PFKFB3 PGM1 PGM2 PGM5 PGRMC2 PHACTR2 PHC2 PHF19 PHF20L1 PHF6 PHGDH PHIP PHKA1 PHLDA1 PHTF2 PI4K2A PI4K2B PIAS1 PIGM PIGT PIK3C2A PIKFYVE PIM1
PIM3 PINX1 PIP4K2A PIP4K2B PIP4K2C PIP5K1A PITPNA PITPNM2 PKN2 PKP2 PLA2G12A PLAG1 PLAGL2 PLCB1 PLEC PLEKHA2 PLEKHA3 PLEKHA6 PLEKHF2 PLEKHM3 PLIN3 PLOD3 PLP1 PLP2 PLPP3
PLSCR3 PLSCR4 PLXNA2 PLXNB2 PMEPA1 PML PNKD PNMA2 PNN PNO1 PNPLA2 PNPLA8 PNPO PNRC1 PODXL POGK POLE4 POLR1A POLR2D POLR3H POM121 POMT2 PON2 POPDC1 PPIA
PPIF PPIP5K2 PPM1A PPM1F PPP1CC PPP1R12B PPP1R3B PPP1R3C PPP1R9B PPP2R2A PPP2R5C PPP3CA PPP6C PPP6R2 PPP6R3 PPT1 PPTC7 PRDM6 PRDX6 PREB PRELID3B PREPL PREX1 PRKAA1 PRKAR1A
PRKCD PRKG1 PRLR PRNP PROSER1 PROX1 PRPF3 PRPF38B PRPF4 PRPF40A PRR14L PRRC1 PRRC2C PRRG1 PRRT2 PRRX1 PRSS21 PRTG PSAP PSAT1 PSD3 PSD4 PSEN1 PSKH1 PSMA1
PSME3 PSPC1 PTAR1 PTBP1 PTBP2 PTBP3 PTCD3 PTP4A1 PTPA PTPN1 PTPN11 PTPN12 PTPN14 PTPN21 PTPN23 PTPN4 PTPN9 PTPRB PTPRD PTPRE PTPRF PTPRJ PTPRZ1 PTTG1IP PUM1
PURA PURB PUS7 PXDN PXN PYGB PYGO2 QKI QSER1 QSOX1 QTRT2 RAB10 RAB11FIP1 RAB11FIP2 RAB11FIP5 RAB14 RAB22A RAB29 RAB2A RAB2B RAB31 RAB34 RAB36 RAB3D RAB5B
RAB6A RABGEF1 RAD17 RAD21 RAD23B RAD51AP1 RAD54L2 RAI14 RALA RALGAPB RALGDS RANBP10 RANBP9 RANGAP1 RAP1A RAP1B RAP2A RAP2B RAP2C RAPGEF1 RAPGEF2 RAPGEF6 RAPH1 RARG RASGRF2
RASGRP3 RASSF2 RASSF3 RAVER1 RBBP7 RBM12 RBM18 RBM22 RBM23 RBM24 RBM39 RBM47 RBM48 RBM5 RBMS1 RBMS2 RBP4 RBPJ RBPMS2 RCAN1 RCBTB1 RCC1 RCC2 RCOR1 RECK
RECQL REEP3 RELA RELCH RELL1 RELT REPS2 RETREG1 REXO1 RFFL RFLNB RFX1 RGL1 RGMA RGS3 RGS4 RGS5 RHBDD1 RHBDD2 RHBDF2 RHOA RHOG RHOJ RHOU RIC8B
RICTOR RIF1 RIMBP2 RIN2 RIOK1 RLIM RMP64 RNF103 RNF11 RNF122 RNF135 RNF144A RNF169 RNF19A RNF216 RNF217 RNF220 RNF41 RNF8 RNPEPL1 RO60 ROCK1 RPGR RPIA RPL22
RPL31 RPL5 RPP25L RPRD1B RPS10-NUDT3 RPS14 RPS23 RPS6KA1 RPS6KA3 RPS6KA4 RPS6KA5 RPS6KB1 RPUSD1 RRAGA RRAGD RRAS RRBP1 RREB1 RRP15 RRS1 RSPRY1 RTL8A RTL8C RTN3 RUBCN
RXYLT1 RYBP RYK RYR2 S100PBP S1PR3 SACK1D SACM1L SAE1 SALL4 SAMD4A SAMD4B SAR1A SARM1 SASH1 SATB1 SATB2 SBDS SC5D SCAF1 SCAMP2 SCAMP4 SCARB1 SCART1 SCD
SCML1 SCN2B SCN8A SCNN1A SDC1 SDC2 SDC4 SDCBP SDF2L1 SDF4 SDHD SEC22A SEC22C SEC23IP SEC24A SEC63 SEH1L SEL1L SELENOI SELENON SELENOT SEMA3A SEMA4B SEMA4C SEMA6A
SEMA6B SENP1 SENP2 SEPHS1 SEPSECS SEPTIN10 SEPTIN11 SEPTIN7 SEPTIN8 SEPTIN9 SERINC1 SERINC2 SERINC3 SERP1 SERPINE2 SERTAD2 SERTAD3 SERTAD4 SESN3 SETD2 SETD5 SETD7 SF3A1 SF3A2 SFT2D2
SFT2D3 SFXN1 SFXN5 SGCB SGK1 SGMS1 SGMS2 SGPL1 SGPP1 SGSH SH2B3 SH3BGRL2 SH3BP5L SH3GL3 SH3GLB1 SH3PXD2A SH3PXD2B SH3RF1 SHC1 SHC3 SHCBP1 SHE SHISA2 SHLD2 SHOC2
SHPK SIAH2 SIGMAR1 SIK1 SIK3 SIKE1 SIN3A SIN3B SIPA1L1 SIPA1L2 SIVA1 SIX4 SKI SKP2 SLBP SLC11A2 SLC12A2 SLC12A5 SLC15A4 SLC16A1 SLC16A13 SLC16A9 SLC17A5 SLC19A1 SLC1A2
SLC22A15 SLC23A2 SLC25A1 SLC25A13 SLC25A32 SLC25A36 SLC25A37 SLC25A42 SLC26A2 SLC27A4 SLC29A1 SLC2A1 SLC2A8 SLC30A7 SLC33A1 SLC35A4 SLC35E1 SLC35F1 SLC35F5 SLC35G1 SLC36A1 SLC37A1 SLC38A1 SLC38A12 SLC38A2
SLC39A9 SLC3A2 SLC40A1 SLC44A1 SLC48A1 SLC4A7 SLC50A1 SLC5A3 SLC60A2 SLC6A15 SLC6A8 SLC71A2 SLC7A1 SLC7A2 SLC7A5 SLC7A6OS SLC9A3 SLC9A6 SLC9A8 SLC9D1 SLITRK2 SLITRK5 SLITRK6 SMAD2 SMAD4
SMAD5 SMAP2 SMARCAD1 SMARCC1 SMARCE1 SMC1A SMC6 SMG5 SMOC2 SMOX SMPD1 SMU1 SNAI2 SNAP23 SNAP29 SNIP1 SNRK SNRNP48 SNTA1 SNTB2 SNTG1 SNX1 SNX16 SNX17 SNX18
SNX27 SNX3 SNX30 SNX6 SNX8 SOAT1 SOBP SOCS5 SOD2 SON SORBS1 SORBS2 SORL1 SORT1 SOS1 SOS2 SOX4 SOX7 SOX9 SP1 SP2 SPA17 SPAG9 SPARC SPAST
SPCS3 SPECC1 SPIN1 SPIRE1 SPOCK1 SPOCK2 SPOPL SPPL2A SPRTN SPRY1 SPRY2 SPRY4 SPTBN1 SPTLC1 SPTLC2 SPTY2D1 SQSTM1 SREBF1 SREBF2 SREK1 SRF SRGAP1 SRGAP2 SRGAP3 SRI
SRM SRP68 SRP9 SRPK1 SRPK2 SRPRB SRRM4 SRSF1 SRSF2 SRSF6 SSB SSH1 SSH2 SSR1 SSRP1 ST13 ST8SIA2 STAG1 STAG2 STARD7 STAT3 STC1 STEAP2 STIMATE STING1
STK25 STK26 STK35 STK36 STK38 STK39 STK4 STMND1 STRADA STRN4 STX10 STX17 STX1A STX2 STX3 STX6 STX7 STXBP4 SUCO SULF1 SULF2 SUMO3 SUN1 SUPT16H SUPT4H1
SURF4 SUSD6 SUZ12 SV2B SVIL SVIP SWAP70 SYF2 SYNPO SYPL1 SYPL2 SYT4 TAB2 TACC1 TACC2 TADA2B TAF13 TAF1C TAGAP TAGLN2 TAL1 TANC2 TAOK1 TARBP1 TARBP2
TASOR2 TAX1BP3 TBC1D13 TBC1D14 TBC1D16 TBC1D20 TBC1D2B TBC1D5 TBC1D9B TBCC TBCK TBK1 TBL1XR1 TBX5 TBXA2R TCEA1 TCEAL1 TCEAL4 TCEAL6 TCF12 TCF3 TCF4 TDG TDRP TEAD1
TECPR2 TENM1 TENT2 TET1 TET2 TET3 TEX261 TFAP4 TFDP2 TFE3 TFPI TFPI2 TFRC TGFB1 TGFBR1 TGFBR2 TGFBR3 TGIF1 TGIF2 TGM2 TGOLN2 THAP2 THBS1 THBS2 THEM6
THG1L THRB THSD4 THUMPD1 TICRR TIGAR TIMM13 TIMM21 TIMM50 TIMMDC1 TIMP2 TIRAP TJP1 TJP2 TLCD3A TLE4 TLN1 TM2D2 TM2D3 TM4SF1 TM7SF3 TM9SF2 TM9SF4 TMBIM1 TMBIM6
TMC7 TMCC1 TMCC3 TMED1 TMED10 TMED4 TMED8 TMEFF2 TMEM101 TMEM106B TMEM107 TMEM109 TMEM123 TMEM126B TMEM127 TMEM132B TMEM138 TMEM158 TMEM181 TMEM183A TMEM184B TMEM214 TMEM229B TMEM245 TMEM248
TMEM256-PLSCR3 TMEM260 TMEM263 TMEM267 TMEM33 TMEM35B TMEM41A TMEM43 TMEM50B TMEM64 TMEM70 TMEM80 TMF1 TMOD2 TMSB4X TMTC1 TMTC3 TMX1 TMX3 TNFAIP1 TNFAIP8 TNFRSF10B TNFRSF10D TNFRSF11B TNFRSF13C
TNFRSF21 TNFSF11 TNFSF15 TNPO1 TNPO2 TNR TNRC6A TNRC6B TNS1 TNS3 TOB2 TOLLIP TOM1L1 TOMM20 TOMM34 TOR1AIP2 TOR1B TP53INP1 TP53INP2 TPCN1 TPD52 TPD52L2 TPM1 TPM3 TPP1
TPRG1L TRABD TRAF3 TRAFD1 TRAM2 TRAPPC10 TRDN TRIAP1 TRIB1 TRIB3 TRIM13 TRIM21 TRIM35 TRIM36 TRIM5 TRIO TRIP10 TRNP1 TRPC4AP TRPS1 TRUB1 TSC22D1 TSC22D3 TSC22D4 TSEN15
TSEN54 TSKU TSLIG3A TSN TSNAX TSPAN12 TSPAN14 TSPAN15 TSPAN4 TSPAN9 TSPYL1 TSPYL2 TSPYL4 TSPYL5 TSR2 TTC17 TTC3 TTC38 TTL TTN TUB TUBA1A TUBA1B TUBA4A TUBB6
TUFT1 TWF1 TWSG1 TXLNA TXLNG TXNDC5 TXNRD1 TYK2 TYSND1 UAP1L1 UBA1 UBA2 UBA6 UBE2B UBE2D4 UBE2G1 UBE2G2 UBE2H UBE2J1 UBE2L3 UBE2O UBE2V1 UBE2W UBE2Z UBE3A
UBE4A UBIAD1 UBN2 UBQLN1 UBR4 UBR5 UBTD2 UBTF UBXN4 UGGT1 UHMK1 ULK1 ULK2 UMPS UNC119B UNC13B UNG UQCR11 URI1 URM1 USF3 USO1 USP14 USP22 USP25
USP31 USP40 USP48 USP7 USP9X UTP14C VAMP2 VAMP3 VAMP4 VAMP7 VANGL1 VANGL2 VAPA VAPB VAT1 VCAN VCF1 VCL VEZF1 VGLL4 VIM VLDLR VMP1 VPS26A VPS26B
VPS35 VPS37B VPS37C VPS50 WASF1 WASF2 WASL WBP1L WBP2 WBP4 WDFY3 WDR1 WDR37 WDR44 WDR45B WDR6 WDR76 WDR82 WDR83OS WDTC1 WEE1 WIPF2 WLS WNK1 WNT7B
WSB1 WTAP WWC3 XPO4 XPO6 XPO7 XRCC5 XRN1 YAP1 YIPF6 YME1L1 YOD1 YPEL1 YPEL5 YTHDF2 YTHDF3 YWHAQ YWHAZ YY1 ZBED3 ZBTB10 ZBTB11 ZBTB34 ZBTB35 ZBTB38
ZBTB46 ZBTB47 ZBTB6 ZBTB7A ZBTB7B ZC3H12C ZC3H14 ZC3H15 ZC3H4 ZC3H7A ZCCHC14 ZCCHC24 ZCCHC3 ZDHHC17 ZDHHC20 ZDHHC21 ZDHHC7 ZEB1 ZFAND3 ZFAND5 ZFP36L1 ZFP36L2 ZFX ZFYVE26 ZHX2
ZKSCAN1 ZKSCAN5 ZKSCAN8 ZMAT2 ZMAT3 ZMIZ1 ZMPSTE24 ZMYM3 ZNF148 ZNF207 ZNF236 ZNF24 ZNF25 ZNF264 ZNF275 ZNF3 ZNF319 ZNF322 ZNF346 ZNF35 ZNF385A ZNF410 ZNF445 ZNF449 ZNF451
ZNF501 ZNF503 ZNF516 ZNF547 ZNF559 ZNF561 ZNF581 ZNF592 ZNF605 ZNF609 ZNF614 ZNF618 ZNF639 ZNF697 ZNF704 ZNF706 ZNF710 ZNF770 ZNF783 ZNF792 ZNF831 ZNFX1 ZNHIT6 ZNRF3 ZRANB1
ZRANB2 ZSCAN22 ZSCAN25 ZSWIM4 ZSWIM6 ZWINT ZXDB ZYG11B

microRNA: hsa-miR-124-3p
